Organism: Homo sapiens
Source: Alliance of Genome Resources disease annotations
Evidence codes: IAGP association of genotype and phenotype

Associated genes (1):
- RNU5B-1 (RNA, U5B small nuclear 1): implicated, IAGP

Disease: neurodevelopmental disorder with seizures and joint laxity
An autosomal dominant intellectual developmental disorder characterized by global developmental delay, impaired intellectual development, seizures, joint hypermobility, hypotonia, macrocephaly, and failure to thrive that has material basis in heterozygous mutation in the RNU5B-1 gene on chromosome 15q22.
Identifier: DOID:0070817
Synonyms: NEDSJL
Parent terms: is a autosomal dominant intellectual developmental disorder; is a epilepsy; is a Joint Instability
